calcitonin receptor activity
Canis lupus familiaris, Gene Ontology annotations

Combining with calcitonin and transmitting the signal across the membrane by activating an associated G-protein; promotes the exchange of GDP for GTP on the alpha subunit of a heterotrimeric G-protein complex.

Identifier: GO:0004948
Parent terms: is a calcitonin family receptor activity
Aspect: molecular function
Evidence codes: IBA biological aspect of ancestor; IEA electronic annotation

Genes annotated directly (2):
- CALCR (calcitonin receptor): enables, IEA; IBA
- CALCRL (calcitonin receptor like receptor): enables, IEA
